prps1l1
Homo sapiens, Harmonizome dataset GeneRIF Biological Term Annotations

phosphoribosyl pyrophosphate synthetase 1-like 1. This intronless gene is specifically expressed in the testis, and encodes a protein that is highly homologous to the two subunits of phosphoribosylpyrophosphate synthetase encoded by human X-linked genes, PRPS1 and PRPS2. These enzymes convert pyrimidine, purine or pyridine bases to the corresponding ribonucleoside monophosphates. In vitro transcription/translation and site-directed mutagenesis studies indicate that translation of this mRNA initiates exclusively at a non-AUG (ACG) codon. [provided by RefSeq, Jul 2008] (NCBI Entrez Gene Database, 221823)

Set type: biological term
Association: gene-biological term associations from literature-supported statements describing functions of genes
Measurement: association by literature curation

Genes (8):
- BZW1 (basic leucine zipper and W2 domains 1)
- PRPS1L1 (phosphoribosyl pyrophosphate synthetase 1 like 1)
- ACTB (actin beta)
- RAC1 (Rac family small GTPase 1)
- RPA3 (replication protein A3)
- NXPH1 (neurexophilin 1)
- MACC1 (MET transcriptional regulator MACC1)
- OCM (oncomodulin)
